# FEPRAZONE

Organism: Homo sapiens
Source: Probes & Drugs

Targets (4):
- ABCB11 (ATP binding cassette subfamily B member 11): cellular pActivity 4.13
- LMNA (lamin A/C): biochemical pActivity 4.5
- PTGS1 (prostaglandin-endoperoxide synthase 1): biochemical pActivity 6.58
- RORC (RAR related orphan receptor C): biochemical pActivity 4.5
